12086872-Table12c
Homo sapiens, Harmonizome dataset GeneSigDB Published Gene Signatures

Study: PMID:12086872
Link: http://genesigdb.org/genesigdb/signaturedetail.jsp?signatureId=12086872-Table12c
Set type: PubMedID
Association: gene-PubMedID associations by PubMedID of publication reporting gene signature
Measurement: association by data aggregation

Genes (92):
HUWE1 CCP110 CYB5A ACTL6A CTR9 CMC4 FYN TMT1A STK25 PSMD10 STAT6 LPXN ZNF91 ASF1A FNDC3A MYL12A UGDH PDE8A UBR2 ATP5PF MARCKS SATB1 NOP2 MYO18A SNRNP70
MX1 SYK SUMO3 TMED10 CAPZB SREBF1 YJU2B STAG2 RYBP BTAF1 PPM1A BTF3P12 FOS LGALS9C TKT CEP135 NCBP2 UCKL1 CEBPD UBA7 RUNX1 RBM5 PFDN5 SNRPA MORC3
GBE1 HDAC1 HSF1 PROM1 GNG7 SF3A1 SELL AKAP12 BCAP31 PCDH9 SMS PNP PRIM2 CALM1 ERGIC3 SON EIF3I CDC16 EIF3K COMT CHD9 POU4F1 EVI2B SAXO6 COX5A
TUFM ADRM1 RPS6KA3 PSMC1 PPM1G ETS2 SOD1 ZHX2 RB1 UBE2G2 PMP2 CAPN3 SCML2 AFG3L2 TPGS2 CASP4 RAG1
